Organism: Mus musculus
Source: Rat Genome Database disease ontology annotations
Evidence codes: IAGP association of genotype and phenotype; IDA direct assay; IEP expression pattern; IMP mutant phenotype; ISO sequence orthology

Genes annotated directly (174):
- 1600014C10Rik: ISO from ClinVar PMID:21981780
- Abca7: ISO from ClinVar PMID:25741868
- Actl6b: ISO from CTD PMID:28973294
- Adarb1: IAGP from MouseDO; ISO PMID:20372915; ISO PMID:22226999
- Akt1: IEP PMID:18273716
- Als2: ISO from ClinVar PMID:11586298 | susceptibility, ISO PMID:11586297
- Ang (angiogenin, ribonuclease, RNase A family, 5): ISO PMID:16501576; ISO PMID:19177252; ISO PMID:22190368
- Anxa11: ISO from ClinVar PMID:17576681
- Aox1: ISO PMID:7570184
- Apoe (apolipoprotein E): severity, ISO PMID:8899655
- Aqp4: ISO PMID:19089902; ISO PMID:22987392
- Atg5: IEP PMID:23851366
- Atox1: disease progression, IEP PMID:19656261
- Atxn2: ISO from ClinVar PMID:25741868; ISO from CTD PMID:27377857
- Bad: disease progression, IDA PMID:10582606
- Bak1: treatment, IMP PMID:20890041
- Bax (BCL2-associated X protein): disease progression, IEP PMID:10582606 | severity, IEP PMID:20195368; IEP PMID:21193837 | treatment, IEP PMID:24699224; IMP PMID:20890041
- Bcl2: disease progression, IEP PMID:10582606
- Bcl2l1: disease progression, IEP PMID:10582606 | treatment, ISO PMID:18543336
- Becn1: IEP PMID:23851366
- Bicd2: ISO from ClinVar
- Bid: IDA PMID:29440992
- Bnip3l: IDA PMID:29440992
- Bptf: ISO PMID:9225734
- C3: ISO PMID:19050293
- C5ar1: ISO PMID:19050293
- C9orf72: ISO from CTD PMID:25442110
- Cacna1a: ISO from ClinVar PMID:25741868
- Calca: IEP PMID:21964254
- Camk1g: ISO from CTD PMID:23624525
- Cav1: ISO from ClinVar PMID:25741868
- Ccnf: ISO from ClinVar PMID:25741868
- Ccr2: ISO PMID:16857270 | disease progression, ISO PMID:16857270
- Ccs: treatment, ISO PMID:26826269
- Cd40lg: IMP PMID:20348957; ISO from CTD PMID:20348957
- Cdk5: IDA PMID:11343650
- Cfap410: ISO from ClinVar PMID:25741868; ISO from CTD PMID:27455348
- Chmp2b (charged multivesicular body protein 2B): ISO from CTD PMID:16807408; ISO PMID:16807408; ISO from ClinVar PMID:25741868
- Chrna3: ISO from ClinVar PMID:25741868
- Chrna4: ISO from ClinVar PMID:25741868
- Chrnb4: ISO from ClinVar PMID:25741868
- Cntf: susceptibility, IMP PMID:11951178
- Ctsh (cathepsin H): IEP PMID:17583678
- Dao: ISO from ClinVar PMID:25741868
- Dbr1 (debranching RNA lariats 1): ISO from CTD PMID:23104007
- Dctn1: ISO from ClinVar PMID:15326253
- Ddx20: ISO from ClinVar PMID:25741868
- Dnajc7 (DnaJ heat shock protein family (Hsp40) member C7): ISO from ClinVar PMID:25741868
- Dnmt3a: IEP PMID:24399935
- Dpp6: ISO from CTD PMID:18084291; ISO PMID:18708572
- Dync1h1: ISO from ClinVar
- Eif2ak2: ISO PMID:12675919
- Elp3 (elongator acetyltransferase complex subunit 3): ISO from ClinVar PMID:25741868
- Epo (erythropoietin): disease progression, ISO PMID:17368721
- Erbb4: ISO from ClinVar PMID:25741868; ISO from CTD PMID:32065797
- Ercc6l2: ISO from CTD PMID:30879219
- Esrra: ISO from CTD PMID:22975021
- Ewsr1: ISO from ClinVar PMID:25741868
- Fig4: ISO from ClinVar PMID:17572665
- Fus: ISO from ClinVar PMID:19251627; ISO PMID:21408206; ISO PMID:22055719; 1 more
- Gdnf: ISO PMID:10447463
- Gfap: ISO from CTD PMID:11723166
- Gjc2: IEP PMID:24597481
- Gle1 (GLE1 RNA export mediator): ISO from ClinVar PMID:25741868
- Glt8d1: ISO from ClinVar PMID:25741868
- Got1: treatment, ISO PMID:26113413
- Grn: disease progression, IMP PMID:21107132; ISO PMID:21107132 | onset, ISO PMID:18184915
- Gsk3a (glycogen synthase kinase 3 alpha): ISO PMID:12675919
- Gsk3b: ISO PMID:12675919
- Gsr: ISO from CTD PMID:16681429
- Gstp1 (glutathione S-transferase, pi 1): ISO from CTD PMID:16109392
- Hdac4: severity, ISO PMID:23824486
- Hes1: IEP PMID:26067594
- Hey1: IEP PMID:26067594
- Hmgb1: severity, ISO PMID:23639787
- Hnrnpk: IEP PMID:19323997
- Hrk: IDA PMID:29440992
- Igf1r: onset, ISO PMID:18683239
- Igf2r: ISO PMID:18441505
- Itih4: ISO PMID:23436019 | disease progression, ISO PMID:23436019
- Itpr2 (inositol 1,4,5-triphosphate receptor 2): susceptibility, ISO PMID:17827064
- Jag1: IEP PMID:26067594
- Kcnj10: ISO PMID:22987392
- Kdr: ISO PMID:16410746
- Keap1: ISO PMID:18957896
- Kif1a: ISO from ClinVar PMID:21820098
- Kif1b: ISO PMID:17418584 | onset, IEP PMID:24904291
- Kif5a: ISO from ClinVar PMID:25741868
- Lcn2: ISO PMID:23431168
- Lrrk2: ISO PMID:21375368
- Maml1: IEP PMID:26067594
- Map1lc3a: IEP PMID:23851366
- Map3k5 (mitogen-activated protein kinase kinase kinase 5): IEP PMID:15910777
- Mapk14: IEP PMID:15910777
- Matr3 (matrin 3): ISO from ClinVar PMID:25741868
- Mfn1: ISO from CTD PMID:22975021
- Mfn2: ISO from CTD PMID:22975021
- Mir206: ISO from CTD PMID:22975021
- Mir214: ISO from CTD PMID:27538595
- Mir23a: ISO from CTD PMID:22975021
- Mir322: ISO from CTD PMID:27538595
- Mir455: ISO from CTD PMID:22975021
- Mmp1a: ISO PMID:19796283
- Mmp1b: ISO PMID:19796283
- Mmp2: IEP PMID:20441996 | severity, ISO PMID:19796283
- Mmp9: IEP PMID:20441996 | severity, ISO PMID:19796283
- Mobp: ISO from ClinVar PMID:25741868; ISO from CTD PMID:27455348
- Mstn: ISO PMID:16837207
- Mt1: IEP PMID:16179515
- Mt2: onset, IEP PMID:18000159
- Mt3: IEP PMID:17097207; IMP PMID:12388585; ISO PMID:12417341
- Mthfr: susceptibility, ISO PMID:21128869
- Mtnr1a: disease progression, IEP PMID:23537713
- Mtrex: ISO PMID:23006766
- Nefh: ISO from ClinVar PMID:25741868; ISO PMID:9931323 | treatment, IDA PMID:10686419
- Nefl: disease progression, ISO PMID:26273687 | severity, ISO PMID:30309882 | treatment, IDA PMID:10686419
- Nefm: ISO PMID:16006557
- Nek1: ISO from ClinVar PMID:21211617; ISO from CTD PMID:26945885
- Nfe2l2: ISO PMID:18957896; ISO from CTD PMID:27012417 | treatment, IEP PMID:22056419
- Nos2: IEP PMID:21867702
- Notch1: IEP PMID:26067594
- Nrf1: ISO from CTD PMID:22975021
- Nrg1: ameliorates, ISO PMID:32032731
- Optn: ISO PMID:20428114; ISO from CTD PMID:21059646; ISO PMID:21613650; 2 more
- Pfn1 (profilin 1): ISO from ClinVar PMID:25741868
- Pgf: ISO PMID:22119626
- Pla2g4a: ISO from CTD PMID:15816863
- Pnpla6: ISO from ClinVar PMID:25741868
- Pon1 (paraoxonase 1): ISO from ClinVar PMID:25741868; ISO from CTD PMID:28070599
- Pon2: ISO PMID:16822964
- Pon3: ISO PMID:16822964
- Ppargc1a: IEP PMID:23147503; ISO PMID:22102466; ISO from CTD PMID:22975021; 1 more
- Ppargc1b: ISO from CTD PMID:22975021
- Ppp1r15a: IEP PMID:23118353
- Ptgs2: ISO from CTD PMID:11220737; ISO PMID:14511332
- Ptprz1: treatment, ISO PMID:25113670
- Rara: ISO PMID:17956549
- Runx1 (runt related transcription factor 1): IEP PMID:18000159
- Sarm1: ISO from ClinVar PMID:25741868
- Scfd1 (Sec1 family domain containing 1): ISO from ClinVar PMID:25741868; ISO from CTD PMID:27455348
- Serpinf1: ISO PMID:12067231
- Setx: ISO from ClinVar PMID:21190393
- Sigmar1: ISO from CTD PMID:24885036
- Sirt1: IEP PMID:17581637
- Slc11a2: onset, ISO PMID:21276595
- Slc1a2: ISO from CTD PMID:11723166; ISO PMID:9539131
- Slc31a1: disease progression, IEP PMID:19656261
- Slc6a1: ISO from CTD PMID:20132478
- Smarca4: ISO from CTD PMID:28973294
- Sod1: ISO from CTD PMID:10025816; ISO from ClinVar PMID:10889018; ISO PMID:18947433; 1 more | treatment, ISO PMID:26826269
- Sod2: ISO from CTD PMID:8866423
- Spg11: ISO from ClinVar PMID:18337587
- Sptan1: ISO from ClinVar PMID:25741868
- Sptlc1: ISO from ClinVar PMID:25741868
- Sqstm1: IEP PMID:23851366; ISO from ClinVar PMID:11473345; ISO from CTD PMID:19765191
- Ss18l1: ISO from ClinVar PMID:25741868; ISO from CTD PMID:28973294
- Steap2: disease progression, IEP PMID:19656261
- Syt13: ISO PMID:32065260
- Taf15 (TATA-box binding protein associated factor 15): ISO from ClinVar PMID:25741868
- Tardbp (TAR DNA binding protein): ISO PMID:17023659; ISO from ClinVar PMID:18309045; ISO PMID:18309045; 5 more | disease progression, ISO PMID:21998667
- Tbk1: ISO from ClinVar PMID:16199547
- Tfam: severity, ISO PMID:22354563
- Tnf: IEP PMID:13678668
- Tnfrsf21: ISO from CTD PMID:24113175
- Trp53: ISO from CTD PMID:17434459
- Tuba4a: ISO from ClinVar PMID:25741868; ISO from CTD PMID:28478440
- Txnrd1: susceptibility, ISO PMID:18996185
- Ubb: ISO from CTD PMID:22994484
- Ubqln2: ISO PMID:21857683
- Unc13a: ISO from CTD PMID:19734901; ISO PMID:19734901; ISO from ClinVar PMID:23141412
- Vapb: ISO PMID:15372378
- Vdr: susceptibility, ISO PMID:26190642
- Vegfa: ISO PMID:16410746
- Vrk1: ISO from ClinVar PMID:18414213

Genes annotated directly: IAGP from MouseDO (4):
Psmc4 Epg5 Stmn2 Zfp106

Shown not to apply (4):
- Dpp6 : no association, ISO PMID:20137488
- Unc13a : no association, ISO PMID:20385924
- Mthfr : no association, ISO PMID:21868135
- Ang : no association, ISO PMID:17462671

Further genes annotated to more specific terms (68):
Adam10 Bsg Calb2 Camta2 Casp1 Cd68 Cd7 Chchd10 Clip1 Clu Crebbp Cst3 Ctsd Cyld Dbx1 Erlin1 Fgf6 Fmo1 Folh1 Fos Gabra1 Gbx2 Gdi1 Gria3 Gsx2
Haus7 Hnrnpa1 Hsf1 Ina Islr2 Jagn1 Jak3 Jund Kif3c Kif5c Lat Ldlr Lrp12 Otog Pcdha9 Pdgfa Penk Plekhg5 Ppp2r5b Prph Rxra Sec61b Selplg Serpina3m Serpina3n
Shc1 Six2 Slc25a16 Snai1 Sncg Syne1 Tia1 Tiam1 Tle3 Tmsb4x Trpm7 Ttc3 Ubqln1 Vcp Vim Vps54 Wnt7a Xiap

Disease: amyotrophic lateral sclerosis
A motor neuron disease that is characterized by muscle spasticity, rapidly progressive weakness due to muscle atrophy, difficulty in speaking, swallowing, and breathing.
Identifier: DOID:332
Synonyms: ALS; AMYOTROPHIC LATERAL SCLEROSIS, TYPICAL; bulbar motor neuron disease; Charcot disease; Gehrig's disease; Gehrig disease
Parent terms: is a spinal cord disease; is a MOTOR NEURON ATROPHY; is a TDP-43 Proteinopathies
Child terms with annotated genes: amyotrophic lateral sclerosis type 8 (1); amyotrophic lateral sclerosis type 1 (63); amyotrophic lateral sclerosis type 6 (1); amyotrophic lateral sclerosis type 9 (1); amyotrophic lateral sclerosis type 10 (5); amyotrophic lateral sclerosis type 11 (1); amyotrophic lateral sclerosis type 12 (1); amyotrophic lateral sclerosis type 15 (1); amyotrophic lateral sclerosis type 16 (10); amyotrophic lateral sclerosis type 18 (1); amyotrophic lateral sclerosis type 19 (1); amyotrophic lateral sclerosis type 20 (1); amyotrophic lateral sclerosis type 21 (1); amyotrophic lateral sclerosis type 22 (1); amyotrophic lateral sclerosis type 23 (1); sporadic amyotrophic lateral sclerosis (2); amyotrophic lateral sclerosis type 24 (1); amyotrophic lateral sclerosis type 25 (1); amyotrophic lateral sclerosis type 26 (1); amyotrophic lateral sclerosis type 28 (1); amyotrophic lateral sclerosis-parkinsonism/dementia complex 1 (1); Juvenile Amyotrophic Lateral Sclerosis (8); Frontotemporal Dementia and/or Amyotrophic Lateral Sclerosis (12)
